PERGOLIDE
Homo sapiens, DGIdb

Targets (15):
- ADRA2A (adrenoceptor alpha 2A): agonist; GuideToPharmacology
- ADRA2B (adrenoceptor alpha 2B): agonist; GuideToPharmacology
- ADRA2C (adrenoceptor alpha 2C): agonist; GuideToPharmacology
- CYP3A4 (cytochrome P450 family 3 subfamily A member 4): DTC
- DRD1 (dopamine receptor D1): agonist; DTC, GuideToPharmacology, TEND, TTD, TdgClinicalTrial
- DRD2 (dopamine receptor D2): agonist; GuideToPharmacology, PharmGKB, TEND, TTD, TdgClinicalTrial
- DRD3 (dopamine receptor D3): agonist; GuideToPharmacology
- DRD4 (dopamine receptor D4): agonist; GuideToPharmacology
- DRD5 (dopamine receptor D5): agonist; GuideToPharmacology
- HTR1A (5-hydroxytryptamine receptor 1A): agonist; GuideToPharmacology
- HTR1B (5-hydroxytryptamine receptor 1B): agonist; GuideToPharmacology
- HTR1D (5-hydroxytryptamine receptor 1D): agonist; GuideToPharmacology
- HTR2A (5-hydroxytryptamine receptor 2A): agonist; GuideToPharmacology
- HTR2B (5-hydroxytryptamine receptor 2B): agonist; GuideToPharmacology
- HTR2C (5-hydroxytryptamine receptor 2C): agonist; GuideToPharmacology
